GOMF_ATP_ACTIVATED_INWARD_RECTIFIER_POTASSIUM_CHANNEL_ACTIVITY
Homo sapiens, MSigDB 2026.2.Hs, GO molecular function

ATP-activated inward rectifier potassium channel activity

Exact source: GO:0015272

Members (5):
ABCC8, ABCC9, KCNJ10, KCNJ11, KCNJ8
